# hsa-miR-4516

Organism: Homo sapiens
Source: Harmonizome dataset TargetScan Predicted Conserved microRNA Targets
Set type: microRNA
Association: target gene-microRNA associations predicted using conserved miRNA seed sequences
Measurement: association by computational motif search

Genes (414):
FOSL1, THUMPD2, PPP3R1, BORCS7, KHNYN, SRR, RNF10, GRAMD2A, SPOCK1, HCFC1, TESMIN, PPP2R1A, ITGA9, GAS2, MEGF10, ST6GAL1, CDC20B, ARHGEF4, PREPL, NFIX, OPCML, OPN1LW, FOXD2, DSCAML1, NPHS1,
CD248, SPCS3, SLC25A36, PHF8, OTULIN, CYRIA, NRIP2, PPP1R11, NUMA1, DIXDC1, RSKR, TMEM260, PA2G4, FXR2, SRD5A3, NECAP1, FBN1, MYO1E, AHCYL2, RASGRF1, ATOH8, AQP1, MEDAG, VAMP1, KLHL27,
DAZ3, DAZ2, DAZ1, DAZ4, FAM110B, NETO1, RASL10B, TMCC2, DAZL, SLC38A7, EPB41L1, TCF4, ANKRD65, LRRC8C, GOLPH3L, ITGA2B, CDK6, KIT, VMA12, ASF1A, PCP4L1, FN1, KGD4, CCDC86, MTCL1,
PITX3, ARHGAP30, UTP25, ZC3H11A, NHSL1, STAT3, SAR1A, KLHL22, RAB1B, BCAS3, SDK2, OLFML2B, ETV4, CSNK2A1, PIM1, SMG7, GPR173, RELB, SOX8, ERBB2, ATXN3, TRPM7, DHCR7, SCN8A, TGIF2,
CYSLTR2, TADA3, CD2BP2, MECP2, ZNF853, TEDDM1, IFT22, WAC, STMN3, CAND2, EIF4G3, HIF3A, UBE2N, SLC8A3, CYBRD1, PRR9, NEUROD2, LRP4, STK4, AP2B1, GRIK3, AAK1, USP19, CLCN6, EMX1,
GNAI2, MRPS27, RAB23, RAP1A, DIO2, NEK8, CCR5, RECQL5, ZNF652, RAB11A, ALG9, SLC25A29, PRKACA, PAPOLB, SYNPO2L, GPD1, PREP, S100A16, GNL1, MNX1, DLST, DUSP7, CASC3, ADRA2B, CPEB4,
TMOD1, HYCC1, TERF2, PNOC, PAPOLA, CUL4B, PDCD6IP, FBXO21, DDX6, PALM, CREB1, SPRR2G, FRAS1, RPTN, PCBP2, PTPA, CACNB2, HNRNPU, PDPN, EIF4B, SCAMP1, BRD3, ADD2, MSL1, CPEB2,
G3BP2, PABPC1L2A, PSMD3, PPP2R5D, KCTD20, RFX1, CD93, IFI44L, SHOX2, GNB4, FNBP4, TMEM151A, SALL2, PABPC1L2B, LRRFIP2, SASH1, DELE1, SMARCAD1, CACYBP, OLFM3, PEA15, TSC22D3, ZNF80, HMG20A, DOCK3,
ASTN1, ZFAND5, IGDCC3, MSRB3, HELZ, AFF4, TET3, FAM117B, SF3B3, CHAD, IL13RA1, TRIM9, EPHB2, XBP1, ARMCX3, VPS26B, C1orf21, TRIM46, DAPK2, RAB5C, ATF7, HDAC2, KCNH1, YTHDC1, MTCP1,
TBL1X, HOXB9, ELMOD2, ZKSCAN2, TCF12, KLF3, RANBP6, OCIAD1, TTC21B, ZNF202, RFT1, ACTN1, FOXL2, TBC1D4, IFFO2, CD109, FADS2, DDX3X, PAX5, POMGNT2, FOXK1, ZNF609, BCL9, ZNF106, SLC25A1,
MARCHF5, METTL8, CREB5, CDK2AP2, TM9SF3, TLX1, ZMAT1, DDX17, CERS3, GALNT16, ALDOC, TSPAN5, NIPSNAP1, PADI2, B4GALT3, POGZ, SYNGAP1, OSBPL7, NUP50, SLC6A4, DIS3, JADE2, PPP2R2A, SET, PAG1,
MYADML2, SLC7A1, SIX3, FAM163A, GGA1, ZNF618, NXN, RPS6KA3, RAP1GDS1, LRRC10B, NAB2, NLGN2, ALKBH1, RPS6KA4, APBA1, XRRA1, TRIM62, NMT2, OLA1, FBXO45, CREB3L2, BSN, TRIOBP, USP27X, PDLIM2,
ZFP91, SLF2, NOVA1, SRL, KMT2D, MAP3K3, FAF2, PPP2R5C, HECTD4, SEMA4F, CBL, ACOX1, FGF12, EIF4E, PSD3, SANBR, UBFD1, SHB, MR1, PSMA5, MBD6, SPICE1, GGCX, PHC2, TSHZ2,
FAM135B, STUM, LIMD2, NAPEPLD, BCKDHA, ZKSCAN1, CSNK1G1, MAST3, GDAP1L1, POLR2F, NFAT5, MARK2, NPAS4, SCN2B, SMARCA5, RPRD1A, PAFAH2, FOXO3, PDE4A, RCOR1, MAPK8IP3, AMER1, SBK1, TUB, ATP6V0A1,
COL1A1, SLC23A2, RLIM, ASPNAT, SAMD4B, GABRB3, ATRX, LIN28A, TOMM34, MNT, KDM7A, WDTC1, TRAF3, ELMO1, AGO1, RIMS3, RAI1, ZNF275, TRMT9B, BAHCC1, FOSB, TMEM178B, MATCAP1, BMPR2, MED1,
PLCXD3, SLC38A12, HIF1AN, NFYA, PHF24, VANGL2, TNRC6B, RIOX2, SLC30A4, SYT7, B3GNT7, SNX27, SYNPO2, CTSS, ANKRD33B, PRDM15, ARL3, KCNN3, TNS1, SP1, ACVR2B, PLAGL2, SPPL3, ATXN1L, KCMF1,
STX3, TRAM2, LPP, DICER1, TRABD2B, FAM227A, ZDHHC3, CHTF8, PTPN11, PACSIN1, ST8SIA2, NFIA, KCNA6, SNTB2

Link: http://www.targetscan.org/cgi-bin/targetscan/vert_70/targetscan.cgi?mirg=hsa-miR-4516
